GO term: cholesterol efflux
Species: Mus musculus
Database: Gene Ontology annotations
Description: The directed movement of cholesterol, cholest-5-en-3-beta-ol, out of a cell or organelle.
Identifier: GO:0033344
Synonyms: cholesterol export
Parent terms: is a cholesterol transport
Aspect: biological process
Evidence codes: IBA biological aspect of ancestor; IDA direct assay; IEA electronic annotation; IGI genetic interaction; IMP mutant phenotype; ISO sequence orthology; ISS sequence or structural similarity

Genes annotated directly (32):
- Abca1 (ATP-binding cassette, sub-family A member 1): acts upstream of or within, IDA PMID:12869555; IMP PMID:15269218; IDA PMID:15520449; IMP (occurs in peritoneal macrophage) PMID:15520449; 1 more | involved in, IMP PMID:22179027; IEA; ISO
- Abca5 (ATP-binding cassette, sub-family A member 5): involved in, IMP PMID:20382126
- Abca7 (ATP-binding cassette, sub-family A member 7): involved in, IMP PMID:27472885; ISS; IBA; IEA; 1 more
- Abca8a (ATP-binding cassette, sub-family A member 8a): involved in, ISS; ISO
- Abca8b (ATP-binding cassette, sub-family A member 8b): involved in, ISS; ISO
- Abcg1 (ATP binding cassette subfamily G member 1): involved in, IMP PMID:16556852; IMP (occurs in bone marrow macrophage) PMID:21481393; ISS; IBA; 2 more
- Abcg4 (ATP binding cassette subfamily G member 4): involved in, IMP PMID:15210959; IMP PMID:18039927; IBA; ISO
- Abcg5 (ATP binding cassette subfamily G member 5): involved in, IMP PMID:14504269; IBA; IEA; ISO
- Abcg8 (ATP binding cassette subfamily G member 8): involved in, IMP PMID:14504269; IBA; ISO
- Apoa1 (apolipoprotein A-I): acts upstream of or within, IDA PMID:11744719; IDA PMID:12869555; IDA PMID:15269218; IDA PMID:9186920; 1 more | involved in, IBA; IEA; ISO
- Apoa4 (apolipoprotein A-IV): involved in, IBA; IEA; ISO
- Apoa5 (apolipoprotein A-V): involved in, IBA
- Apob (apolipoprotein B): acts upstream of or within, IGI with Apof PMID:22363685
- Apoc3 (apolipoprotein C-III): involved in, ISO
- Apoe (apolipoprotein E): acts upstream of or within, IMP PMID:11551841; IDA PMID:15269218 | involved in, IBA; IEA; ISO
- Apof (apolipoprotein F): acts upstream of or within, IGI with Apob PMID:22363685
- Apom (apolipoprotein M): involved in, IMP PMID:15793583; IBA; IEA; ISO
- Arv1 (ARV1 homolog, fatty acid homeostasis modulator): acts upstream of or within, IMP (occurs in feces) PMID:29491146
- Card6 (caspase recruitment domain family, member 6): acts upstream of or within, IMP PMID:32102753
- Cav1 (caveolin 1, caveolae protein): involved in, ISO
- Comt (catechol-O-methyltransferase): acts upstream of or within, IMP PMID:30237900
- Fabp1 (fatty acid binding protein 1, liver): acts upstream of or within, IMP (occurs in liver) PMID:19136665; IGI with Scp2 (occurs in hepatocyte) PMID:20395534; IGI with Scp2 (occurs in bile) PMID:25277800
- Lipa (lipase A, lysosomal acid type): acts upstream of or within, IMP PMID:29599133
- Npc1 (NPC intracellular cholesterol transporter 1): acts upstream of or within, IMP (occurs in macrophage; occurs in femur) PMID:17148552 | involved in, IEA; ISO
- Npc2 (NPC intracellular cholesterol transporter 2): involved in, IMP PMID:21315718; IBA; IEA; ISO
- Scarb1 (scavenger receptor class B, member 1): involved in, IDA PMID:14718538; IMP (occurs in bone marrow macrophage) PMID:21481393; IBA; IEA; 1 more
- Scp2 (sterol carrier protein 2, liver): acts upstream of or within, IGI with Fabp1 (occurs in hepatocyte) PMID:20395534; IMP (occurs in hepatocyte) PMID:20395534; IGI with Fabp1 (occurs in bile) PMID:25277800
- Smpd1 (sphingomyelin phosphodiesterase 1, acid lysosomal): acts upstream of or within, ISO
- Soat1 (sterol O-acyltransferase 1): involved in, IBA; IEA; ISO
- Soat2 (sterol O-acyltransferase 2): involved in, IBA; IEA; ISO
- Spg11 (SPG11, spatacsin vesicle trafficking associated): acts upstream of or within, IMP PMID:28237315; IMP (has target end location plasma membrane) PMID:31637311
- Tsku (tsukushi, small leucine rich proteoglycan): involved in, IMP PMID:31391339

Genes annotated directly: involved in, IEA; ISO (4):
Apoc2 Apoc1 Apoa2 Stx12

Shown not to apply (1):
- Abcg4 : involved in, IMP PMID:16556852
